DGIdb Drug Targets 2026
Organism: Homo sapiens
Source: Harmonizome
Sets of proteins targeted by drugs by data aggregation

ALDH1A1 (2-NITROANISOLE; A member of the class of 2-nitroanisoles that is anisole in which one of the hydrogens ortho to the methoxy group is replaced by a nitro group. (Chemical Entities of Biological Interest Ontology, CHEBI_48722))
ADORA2A (CGS 24012)
BIRC3, BIRC2, XIAP (AZD5582)
ALDH1A1 (AZEPANE)
ADCY10 (LRE1)
ESR1, AR (17Α-ESTRADIOL)
SERPINA6, ANXA1, NR3C1 (ALCLOMETASONE; A prednisolone compound having an alpha-chloro substituent at the 7-position and an alpha-methyl substituent at the 16-position. (Chemical Entities of Biological Interest Ontology, CHEBI_53776))
TRPV3, APP (ISOCHLOROGENIC ACID B)
BCL11A (EXAGAMGLOGENE AUTOTEMCEL)
MET, IRAK4, ALK, EGFR (TEPOTINIB)
NR3C1, AR (BETAMETHASONE DIPROPIONATE)
ADORA2B (PSB-0788)
AR (DEUTENZALUTAMIDE)
AHR, PPARG, NFE2L2 (ALDICARB; The oxime carbamate resulting from the addition of 2-methyl-2-(methylsulfanyl)propanaldoxime to methyl isocyanate. A member of the class of oxime carbamate insecticides, aldicarb is a mixture of E and Z isomers; it is not known which isomer is more active. (Chemical Entities of Biological Interest Ontology, CHEBI_2555))
CHRM5, CHRM4, CHRM2, CHRM3, CHRM1, EHMT2 (METHOCTRAMINE; A tetramine that is N,N'-bis(6-aminohexyl)octane-1,8-diamine where the primary amino groups both carry 2-methoxybenzyl substituents. (Chemical Entities of Biological Interest Ontology, CHEBI_73339))
AGXT (NEDOSIRAN)
AGTR1 (IRBESARTAN HYDROCHLORIDE)
DPYS, TOP2B, CP, TOP2A, MAPK8 (DEXRAZOXANE)
ABCC4 (ESTRADIOL DISULFATE)
BTK (MIDOBRUTINIB)
PPARG, NFE2L2, AR (FLUORODIFEN)
MAOA, HTT, RECQL, ATAD5, HSD17B10, CYP2D6 (HARMALINE; A harmala alkaloid in which the harman skeleton is methoxy-substituted at C-7 and has been reduced across the 3,4 bond. (Chemical Entities of Biological Interest Ontology, CHEBI_28172))
ADORA2A (MRS1086)
SLC22A1, ALB, AGTR1, SLCO1B1 (OLMESARTAN MEDOXOMIL)
ASIC1 (PI-THERAPHOTOXIN-HM3A)
ADORA3, SLC5A7, RXFP1, ADORA2B, ADORA1, ADORA2A (PICLIDENOSON)
AQP3 (AUDIEN)
ADRB1 (LEVOBETAXOLOL)
ADRB2 (METAPROTERENOL; A phenylethanolamine that has formula C11H17NO3. (Chemical Entities of Biological Interest Ontology, CHEBI_6792))
MT-CO3, C3 (POT-4)
